positive regulation of xenophagy
Homo sapiens, miEAA, miRPathDB GO Biological process mature

microRNAs (1):
- hsa-miR-34a-5p
